Organism: Homo sapiens
Source: Harmonizome dataset Pathway Commons Protein-Protein Interactions
Set type: interacting protein
Association: protein-protein associations from low-throughput or high-throughput protein-protein interaction data
Measurement: association by data aggregation

Genes (50):
- POLA1 (DNA polymerase alpha 1, catalytic subunit)
- CS (citrate synthase)
- PRKD2 (protein kinase D2)
- SF3A3 (splicing factor 3a subunit 3)
- UBC (ubiquitin C)
- ATE1 (arginyltransferase 1)
- RBM8A (RNA binding motif protein 8A)
- MAP1B (microtubule associated protein 1B)
- PRIM2 (DNA primase subunit 2)
- TJP1 (tight junction protein 1)
- AGGF1 (angiogenic factor with G-patch and FHA domains 1)
- POLA2 (DNA polymerase alpha 2, accessory subunit)
- SF3A1 (splicing factor 3a subunit 1)
- PRIM1 (DNA primase subunit 1)
- RAE1 (ribonucleic acid export 1)
- POLR3B (RNA polymerase III subunit B)
- MPST (mercaptopyruvate sulfurtransferase)
- MAGED4 (MAGE family member D4)
- COPS6 (COP9 signalosome subunit 6)
- NUP93 (nucleoporin 93)
- FAF1 (Fas associated factor 1)
- SF3A2 (splicing factor 3a subunit 2)
- NUP62 (nucleoporin 62)
- TJP2 (tight junction protein 2)
- UFD1 (ubiquitin recognition factor in ER associated degradation 1)
- SEH1L (SEH1 like nucleoporin)
- EP300 (EP300 lysine acetyltransferase)
- POLR3A (RNA polymerase III subunit A)
- WDR75 (WD repeat domain 75)
- COPS8 (COP9 signalosome subunit 8)
- NUP42 (nucleoporin 42)
- POLR3H (RNA polymerase III subunit H)
- MYCBP2 (MYC binding protein 2)
- NUP98 (nucleoporin 98 and 96 precursor)
- PABIR2 (PABIR family member 2)
- SART1 (spliceosome associated factor 1, recruiter of U4/U6.U5 tri-snRNP)
- NUP188 (nucleoporin 188)
- CHM (CHM Rab escort protein)
- SMU1 (SMU1 DNA replication regulator and spliceosomal factor)
- WDR24 (WD repeat domain 24)
- WDR26 (WD repeat domain 26)
- ARMC8 (armadillo repeat containing 8)
- PRKD3 (protein kinase D3)
- HSP90B1 (heat shock protein 90 beta family member 1)
- POLR3E (RNA polymerase III subunit E)
- WDR5 (WD repeat domain 5)
- DDX19B (DEAD-box helicase 19B)
- NUP214 (nucleoporin 214)
- MIOS (meiosis regulator for oocyte development)
- NUP88 (nucleoporin 88)

Set: WDR59
WD repeat domain 59.  (NCBI Entrez Gene Database, 79726)
Link: http://www.ncbi.nlm.nih.gov/gene/79726
